Transcription factor: Rorc (RAR-related orphan receptor gamma) (part 3 of 3)
Species: Mus musculus
Database: TFLink, small- and large-scale evidence

Targets, continued:
Srr, Zfp937, Btbd8, Fbxw10, Nsf, Tmem41b, Zfp36l2, Cblc, Wdr25, Tmem129, Dnajc17, Ncoa5, Ahsa1, Tnfrsf8, Xbp1, Lrrc8a, Mup3, Ipo13, Kbtbd3, Tfr2, Ppp2r5a, Nat10, Apbb2, Dnajc24, Fbxo32,
Ppp1cb, Pard3, Tmc3, Tmem219, Akr1b7, Poglut2, Cat, Ube4a, Sesn3, Wdr19, Zfp667, Gclm, Eif4a2, Kmt2a, Crtc3, Sh3glb1, Ago1, Pdcd10, Rapgef3, Abcc2, Ngdn, Jtb, Zranb1, Efna5, Zfp12,
Dnajc11, Rbbp4, Sdk2, Smim11, Zfp932, Pdap1, Fam13b, Kat8, Nol12, Gm2663, Ccdc90b, Selenbp2, Mybl2, Pkhd1, Mcts2, Fkbp5, Brd7, Klhl18, Nrip1, Adgrl2, Rps27a, Syngr4, Pdcd4, Prmt6, Spry1,
Gamt, Zfp738, Utp25, Tsg101, Tjp1, Mob1b, Tgm2, Atp5f1b, Zfp619, Ndc1, Hspa1a, Gatb, Snrpg, Apoc4, Ints2, Ftsj1, Inpp1, Iqsec1, Zfp68, Bcl3, Aspdh, Oma1, Snx17, Zfp553, Tfap4,
Parp10, Rbm25, Prr14l, Mocos, Sptbn1, Cish, Tor3a, Nedd4l, Mtnd4l, Atp5f1c, Stradb, Ctu2, Trp53, Camk2b, Ablim1, Acmsd, Rars1, Cnep1r1, Washc4, Tmem107, Gmeb2, Evl, Cbx5, Rpl34, Kctd17,
Slc39a7, Zfp24, Mttp, Rpl8, Tmed4, Nup54, Amigo3, Egr2, Plpbp, Atg7, Crybg2, Hepacam2, Ebp, Rab6a, Esr1, Ambp, Ifi204, Rxrb, Plec, Efcab14, Cps1, Spata2l, Xpnpep1, Cul4b, Rps20,
Scaf1, Psmg3, Acin1, Eml2, Vps53, Arpc2, Kars1, Ppp3cb, Eif6, Rab30, Il18rap, Ctdp1, Retreg3, Samd15, Tspan12, Cdc14b, Ptcd3, 4930519P11Rik, Rpl36, Cdk5rap2, Spata20, Sucla2, Rps12, Gtf2a2, Mras,
Mkrn1, Tjp2, Fcgr2b, Polr2i, Slc35a5, Alyref, Cacna1a, Zc3h18, Ano8, A730061H03Rik, Pon2, D5Ertd579e, Tpr, Aup1, Sult1a1, Endov, Tmem86b, Timm9, Ovgp1, Gk5, Sgf29, Fbxo4, Mix23, Esrra, Mid1,
Frs2, Taok1, Mdp1, Brms1l, Bcr, Mettl23, Baz2b, Exoc2, Taf13, Tmem170, Wdr45b, Alg11, Stn1, Stambpl1, Selenof, Abhd5, Hdac7, Id2, Taf5l, Ints4, Pcbd2, Myo15b, Gatd3a, Akap13, Irgm2,
Cirbp, H2ac20, Ltn1, Vps45, Rdm1, Ddost, Sppl2a, Gpr19, Wiz, Ubtd2, Grsf1, Elmo1, Ca3, Smox, Znrf2, Eif3b, Fhip2b, Hoxc5, Alyref2, Ttc21b, Fga, Snapc1, Svil, Uqcrq, Rnf121,
Tprn, Tbc1d10a, Cdc16, Tlcd3b, Map3k11, Zfp658, Maco1, Dynll2, Gm10722, Tgfbrap1, Hint1, Eif5, Hs2st1, Gstm1, Vps41, Srsf7, Ppp1cc, Rps19bp1, Atxn1l, Il10rb, Tnpo3, Mcph1, Fus, Nkiras1, Rita1,
Pin4, Slc16a13, Creb3l2, Cndp2, Txn1, Tsc22d3, Lmbr1l, Ccr5, Timm29, Raly, Ubb, Arl5b, Sf3b2, Plod3, Shcbp1, Sh2b1, Anp32a, Gadd45gip1, Dcun1d5, Casp8, Taf1c, Mcrip2, Gm11992, Lclat1, Pbx2,
Mob4, Aph1c, Mmab, Naxd, Gclc, Rac1, Gimap8, Tspyl4, Phtf2, Zfp687, Ypel2, Elp5, Kcna3, Fbxo46, Fam3c, Trim23, Usp4, Tsnax, Ubr1, Vsir, Laptm4b, Picalm, Gm11175, Cox10, Socs4,
Bri3, Cdkl2, Tra2b, Fxyd1, Fntb, Lcn2, Tmem184b, Lbh, Pan3, Ddx31, Nedd9, Oaz1, Pam16, Papola, Ndufa5, Itih5, Exd1, Slc35a1, Map1s, B230307C23Rik, Cutal, Egfr, Rint1, Skil, Albfm1,
Sycp2l, Brms1, 4833439L19Rik, Rusc2, Hace1, Bcl6, Sult1b1, Mib1, Dad1, Myl6b, Ran, Ccdc39, Fbxl14, Mrpl39, Lrrc15, Coa8, Zfp672, Irf1, Igfbp1, Chid1, Fpgt, Slc25a34, Gstm7, Zfp623, Tekt1,
Vmac, Gtf2h1, Pdcd2, Nipsnap3b, Zfand5, Lrp2bp, Pdhx, Hk1, Naf1, B4gat1, Mutyh, Acss1, Ifi27l2a, Rab5c, Wdpcp, Sfi1, Zfp946, Rpl31, Arsg, Bbx, Ccar2, Bacc1, Ndufa9, Cbfa2t3, Ppp4r2,
Rnf214, Arnt, Pdk1, Riok2, Larp1b, Adgrl1, Brd8, Syvn1, Polr2h, Rpl14, Golph3l, Herpud2, Pgap6, Rasgrp2, Larp4, Psmc2, Ptprd, Fuca1, Trim30b, Ctsb, Bok, Foxo3, Abraxas2, Triobp, Trim34a,
Wdr83, Adam15, Pstpip1, Fndc3a, Dcaf5, Dqx1, Afg3l2, Fuz, Rab42, H2ac8, Hspb8, Il17f, Trip4, Tmem79, Kat2b, Gm28051, Copb2, Hacd2, Ficd, Rbp7, Cyfip1, Vta1, Ubxn11, Pomt1, Midn,
Tsr3, Mafa, Cd46, Vegfb, Ap4m1, Ipo5, C2cd4b, Zswim6, Mpc1, Chd9, Xrcc1, Eif3k, Alpl, Acadsb, Dhrs7, Gemin7, Ap3s2, Arhgef10, Nptn, Pex3, Sart1, Cd70, Fchsd2, Plp2, Sde2,
Crip1, Sfswap, Mcts1, Tnik, Phc3, Ca5a, Btbd3, Myct1, Skp2, Mrpl46, Tnip2, Sbno2, Abcb1a, Lig1, Mfsd2a, Vwa1, Ralgapb, Ipp, Sacm1l, Abca4, Cep89, Uspl1, Gm10642, Ube2c, Nucb2,
Spry4, Gpr18, Peli1, Mapk8, Furin, Usp38, Hspa4, Proser1, Spop, Dmap1, Cops6, Cfap97, Tcta, B930094E09Rik, Septin7, Nomo1, Spef1l, Rcc2, Slc37a2, Chmp1a, Ckb, Drg1, Stx8, Fam185a, Capn10,
Cops2, Pnpt1, Enkur, 4933424G06Rik, Ica1, Avpi1, Gtf2f1, Hsd17b7, Rhof, Map9, Rps19, Kif13a, Actn1, Zbtb41, Cald1, Ube2d1, H2ac7, Agfg1, Knstrn, R3hcc1l, Mblac1, Alkbh5, Kcnk7, Sdhaf3, Hdac6,
Rnf130, Cd164, Col22a1, Birc2, Plcb4, Stim2, Emc9, Cdkl3, Fam78a, Pbrm1, Rps25, Chp1, Plk3, Tmem205, Bcl11b, Dhrs1, Gtpbp4, Slc10a7, Nsmaf, AI987944, Selenbp1, Nuf2, Cnot12, Abraxas1, Mt2,
Ccdc162, Cbarp, Ccdc137, Srxn1, Mpzl1, Trp53inp1, Cfap57, Emg1, Inip, Nmrk1, Mapk8ip3, Tmem25, Ttc8, Cpeb3, Haao, Pklr, Xntrpc, Gm19684, Clpb, Il17a, Gm20517, Harbi1, B3galt5, Apbb3, Pvr,
Synrg, Fastkd2, 1110004F10Rik, Mpst, Mfsd11, F7, Slco3a1, Sugct, 6820408C15Rik, G6pc1, Ap4b1, Mthfd1, Snx33, Dguok, Il11ra1, Hp1bp3, Spg21, Rraga, Naa35, Tmem69, Tada1, Eci1, Dars2, Mcur1, Cyp4f14,
Serpina6, Cemip, Rbck1, Lrcol1, Kbtbd6, Vps33a, Dusp3, Slc7a1, Asb3, Dhrs9, Gm10762, Snrnp27, Gpatch1, Tspoap1, Srp72, Suv39h2, Pik3cd, Adnp, Usp20, Prpf38a, Rmnd1, Mrpl23, Hs1bp3, Tuba4a, Naca,
Eef1akmt4, Ogt, Senp5, Pik3cg, Bltp3b, Slc4a2, Hnrnpul2, H2-T22, Fhip1b, Ptgr2, Zfp930, Eapp, Kif11, Gatad2b, Psmd4, Mitd1, Ttll9, Vasp, Birc3, Trappc6a, Spmip2, Srcap, Asf1b, Rnf39, Ash1l,
Ergic2, Ndufs5, Glrx, Pcid2, Asl, Itpk1, P4hb, Trim44, Atxn2, Ipo4, Zer1, Dhrs13, Pura, Ubl7, Haus8, Or10aa1, F3, Csgalnact1, Atp6v1g1, Snrpd3, Cyp17a1, Rock2, Fan1, Vnn3, Zdhhc17,
Bet1, Mgst1, Rbm48, Tbc1d13, Myadm, Gstp3, Aebp2, Zcchc3, Srsf1, Gnl1, Klk1b4, Cd24a, Havcr2, Tmem268, Noa1, Mars1, Orai3, Cep290, Polr3e, Pum2, Nkiras2, Lipc, Usp48, Espn, Cited1,
Dync2i1, Eloc, Clptm1, Rab28, Eif4g2, Zbtb9, Cep250, Tcte2, Chuk, Kif20a, Gabpb1, Kntc1, Tcf7, Mocs1, Rev3l, Pik3r6, Actr10, Rheb, Swsap1, Ripk2, Xpnpep3, Tm9sf4, Mlf2, Pan2, Nbdy,
Hadhb, Ankmy2, Cyp2d10, Hps5, Cby1, Myo1c, Igf2r, Kif5b, Mcoln1, Ksr1, Exoc6b, Zmym5, Slc7a7, Stoml1, Tnfrsf1a, Mtarc2, Cdc40, Lpcat3, Hars2, Krtap4-16, Dnajc2, Cavin2, Ap1g2, Ggact, Kxd1,
Sp6, Rbm15, Itgb5, Nceh1, Eef1a1, Fgd4, Sgk1, Ccdc126, 2700049A03Rik, Aim2, Jmjd7, Emc10, Pik3ca, Apold1, Gpr137, Fbxl17, Tyw1, Cenpk, Ammecr1l, Fut7, Atp2b2, Cdk2ap2, Ugt1a10, Cryzl1, Ppcs,
Wdr36, Katnal2, Gabarapl1, Stard4, 2610021A01Rik, Hira, Cnr2, Frg1, Lcorl, Tcf3, Taf4, Gtf3c1, Dek, Pkib, Mcmbp, Ncapg, Ffar2, Tirap, Nipsnap2, Hexim2, Ntan1, Rmp64, Hint3, Epc1, Ttpal,
Htra2, Pex11g, Ift172, Bag5, Zfp507, Igf1r, Zfp691, Lasp1, Prkra, Caskin2, Siah1a, Gemin2, Ppm1b, Marchf2, A830005F24Rik, Zfp715, Arhgef10l, Pde4d, Tbp, Srrm3, Zfp609, Srsf2, Trip12, Brd2, Rnf25,
Cope, Eprs1, Akt2, Zfp438, Tob1, Rps9, Pcdhgc3, Phf23, Nr6a1, Mindy1, Oaz2, Mlycd, Mrpl12, Cyp1b1, Nbeal2, Srl, Rbm26, Ddit3, Adss1, Atp6v0a1, Zfp787, Map1lc3b, Ubp1, Mcm3ap, Kpna4,
Dus2, Ptpn12, Fbxo48, Dgkd, Mtnap1, Lmo7, Smim14, Ldha, Ell2, Bmpr1a, Hdhd2, Appl2, Ghsr, Zfp661, Ercc2, Park7, Bcl2, Psmb3, Dnajb1, Tpt1, Tcof1, Ess2, Pde12, Ubl5, Gys1,
Bbip1, Kbtbd2, Spag4, Rdh7, Zfp106, Eif3m, Cp, Sart3, Mnt, Irag2, Cxxc5, Cpap, Lgals8, Wbp4, Mrgbp, Ints7, Lamtor2, Ccdc60, Thnsl1, Bcl2l13, Usf1, Slc48a1, Disp2, Atg2a, Ndufs8,
Rex1bd, Trmt10a, Fbxw7, Trap1, Gm43302, Cacna1c, Frs3, Mon1a, Wdr43, Atg14, Nif3l1, Sdk1, Dock8, Slc17a2, Srrd, Pex7, Kifc1, Atrn, Pcca, Prrg2, Plekha2, Eif2s1, Hoga1, Nectin2, Traf7,
Dnajb12, Insig1, Nfkbia, Wipf1, Gid8, Rsbn1l, Cdca8, Fancm, Hus1, Rpl22l1, Slc25a20, Sec23b, Marcks, Impact, Shisa5, Alkbh7, Lmo4, H2-T10, Sgo1, Minpp1, Epha2, Gpr137c, Coxfa4l3, Or12j3, Itpa,
Rasal1, Kank1, Qtman, Cutc, Zc3h3, Mrpl44, Gosr2, Uty, Nmral1, Trdmt1, Papln, Itprip, Pex14, Mapda, Serinc3, Psmb8, Cetn3, Mki67, Ankrd9, Foxo1, Apobr, Tcp11l1, Qsox1, Erp29, Dapk1,
Tmbim4, Dux, Eif3i, Zfp457, Dpm1, Pcna, Exoc6, E2f1, Gpr180, Ostc, Rbpms, Nfatc3, Adk, Rps21, Pfkfb3, Ttbk2, Las1l, Slc35b2, Slc22a15, Uchl3, Haus1, Tlr3, Ttc1, Commd4, Seh1l,
Adipor2, Vrk3, Hps1, Rgs1, Dhps, Haspin, Nedd8, Elac1, Coq8a, Zfp560, Rab11fip1, Acp2, Ntrk1, Phf20l1, Chd2, Gne, Cmss1, Pomgnt1, Dhrs7b, Ddx59, Rwdd1, H2bc9, Slc38a10, Acvr2a, Snx24,
Bltp1, Ttc5, Prr3, Ferry3, Dusp10, Zfp85, Mfn2, Atp6v1g2, Atp2a2, Ldlrad3, Ttf1, Hpf1, D17H6S53E, Six5, Klkb1, Apcs, Asgr2, Zfp867, Crkl, Ramp1, Ccnc, Zfp235, Ccm2, Rgp1, Traf2,
Brap, Ubxn6, Tent2, Leng9, Rnf126, Vwa3b, Bid, Gtf2f2, Vasn, Abhd10, Abcf2, Ska3, Gm21738, Rftn1, Ttc23, Eya3, Fign, Nme7, Arhgdia, Apob, Arv1, Atxn3, Ddx1, Plekha8, Ppip5k1,
Setx, Abhd13, Tmem126a, Copa, Actl6a, Zbtb26, Farsa, Plekhf2, Ints3, Dapk2, Psmd3, Ldah, Tnfrsf12a, Rpia, Trim27, Mtnd2, Heatr3, Zfp963, Borcs7, Jkamp, Fnip2, Cenatac, Catip, Odr4, Oas1c,
Dnajc22, Chchd4, Eri3, Fkbp15, Ankrd12, Ska1, Egr1, Jpt2, Vps33b, Cdc34, Tnfsf13b, Traf5, Oxsm, Fbxw9, Chd3, 2010315B03Rik, Snx13, Amfr, Nr1d1, Rab35, Gjc2, Meiosin, Smad3, Zfp444, Nmi,
Vcl, Pole3, Tsc22d4, Rab13, Trrap, Prg4, Nudt8, Armc7, Tbc1d1, Rell1, Akap1, Dtd2, Prkag2, Rhbdl1, Smim30, Dpf1, Kdm3b, Cox6c, Tmem126b, Ushbp1, Slc9b2, Trappc4, Abtb2, Ciart, Bcl2l1,
Map2k7, Hspa4l, Anp32b, Mterf2, Spsb3, Snrpd1, Gpbp1, Dalrd3, Snu13, Atf2, Rfc3, Crp, Klhdc10, Niban1, Mthfr, Ldc1, Ssh2, Slc16a5, Klb, Csnk1a1, Fam110a, Bcar3, Usp53, S1pr1, Gapdh,
Arid1b, Paf1, Arid4b, Il1r1, Ankrd17, Zfp871, Otud7b, Wdr89, Cdk2, Pdlim5, Il15ra, Ncor2, Pafah1b3, Sirt3, Rnf170, Dhrs11, Psmg4, Bnip3l, Eno4, Med22, Mllt6, Depp1, Ube2m, Map3k20, Trappc13,
Cyhr1, Poli, Lrch1, Tle1, Ppp4r3b, Tgtp1, Jmjd6, Slco2a1, Zkscan6, Tmcc1, Taco1, Hikeshi, Abr, Usp37, Usp9x, Smg6, Fam47e, Atf5, Ino80e, Espl1, Saxo5, Polr3b, Rcl1, Flot2, Slbp,
Calcrl, Ndufa7, Cnih1, Scamp5, Usp21, Hnrnpm, Or6e1, Afmid, Hjurp, Rnf13, Ccdc57, Fndc3b, Airim, Smad1, Cnot6l, Cfap70, Arhgap31, Eme1, Vpreb1a, Ccno, Rab2b, Srebf1, Gsap, Lbx1, Lrrfip1,
Orai2, Cinp, Hnrnph3, Pnpla8, Erap1, Phykpl, Necap2, Eps15, Scara5, Brca1, Pitpnm2, Pcsk9, Psme1, Grk4, Plch1, Gm26920, Golga3, Xrcc5, Hspa1l, Mapk1ip1, Disp1, Ezr, Rexo5, Klhl35, Apoe,
Wdr46, Ufm1, Tpra1, Phospho2, Ece1, Pkp4, Nr0b2, Eif3d, Hoxc10, Eif4e, Enpp4, Adam9, Nudcd3, Pcdh1, Slc37a3, Rnf4, Mmgt1, Adar, Hirip3, Pelo, Tor1aip2, Vamp2, Gcsh, P2rx4, Zfp759,
Esco1, Selenop, Rab5if, Nr4a1, Zfp597, Plekha6, Cnpy3, Txlna, Ncoa1, Tent5a, Mtres1, Gspt1, Zwilch, Pcif1, 4930523C07Rik, Lif, Abcc10, Pogz, Sod2, Akirin1, Manf, Axin1, Agt, Selenok, Epas1,
Cdc42se1, Rps7, Tfcp2, Tnfaip6, Fbxl4, Kdm1a, Nudcd2, Snrpe, Reps1, Gbp5, Mdh1b, Nt5c, Dync2h1, Zfp286, Pidd1, Pkp3, Hagh, Pop4, Etfbkmt, Abce1, Poc5, Numbl, Gm29094, Rnf187, Runx2,
Psmd12, Slc47a1, Trnau1ap, S100a16, Zfp101, Trim21, Ces1g, Pomgnt2, Galk2, Arl8b, Atn1, Upf3a, Ddx47, Dusp5, Tarbp2, Dpy19l3, Polr3c, Slc26a2, Stt3b, Arl6ip5, Ptpn18, Naa25, Map3k14, Ruvbl1, Ssbp2,
Rnf213, Trir, Ppp2r5e, Psmb7, Piga, Ist1, Ttc14, Arcn1, Nr4a2, Serp1, Usp5, Gm20458, Armc5, Ppp1r16b, L3hypdh, Gadd45g, Rbm4, Man1a, Zmynd19, Akr1c13, Cenpt, Zfp523, Armh1, Fcmr, Rhod,
Rnasek, Myl6, Ciao3, Coq6, Pts, Golga5, Ergic3, Aagab, Aloxe3, Zfp263, Gle1, Hycc2, Trappc9, Ift20, Cyren, Zfp652, Nfat5, Cdc5l, Psmd5, Ifnar1, Tnfaip3, Btbd7, Prmt5, Smc1a, Cyfip2,
Zfp764, Mettl15, Pwwp2a, Whr1, Glb1, Fmn2, Azi2, Abhd11, Helb, Nfu1, Eif1, Frmd6, N4bp2l1, Gcc1, Arhgap21, Ppan, Net1, Dkc1, Kdm4a, St6galnac6, Ets1, Tysnd1, Rassf1, Nav2, Bcas2,
Tapt1, Tpm2, Mrps17, Tm2d1, Scmh1, Cd28, Galnt1, Dedd, Asb13, Pdpk1, Ptch2, Sdcbp2, Pex1, Accs, Atad5, Ahcyl1, Ulk4, Slamf1, Hdhd3, Aptx, Rps15, Ints6, Fgf1, Defb42, Abhd14a,
Cage1, Mfhas1, Ifitm2, Copz2, Wrnip1, Cwf19l2, Dap3, Mtbp, Rabgap1l, Kdm5a, Ahcyl2, Cnot9, Otop2, Brwd1, Ndufaf1, Sucnr1, Zfp46, Insc, Kmt2e, Ilf3, H2ac4, Pip5k1c, Rock1, Syne4, Nr1d2,
Med27, Btaf1, Lrrc49, Pag1, Phactr4, Dcaf8, Pgm1, Shld1, Tbl1xr1, Carmil1, Snx6, Ipo11, Alg3, Rab29, Plekhg6, Cacna1s, Tshz2, Cep63, Fkbp14, Zfand4, Ddx42, Adamts17, Smim10l1, Klhdc2, Ckap2l,
Zeb2, Slc22a4, Mettl26, Egln2, Tbc1d9b, Srsf11, Zmpste24, Memo1, Rnf145, Ppp1r3b, Msh6, Fam90a1b, Tatdn3, Hdgfl2, Suox, Rpl37, Eif4b, Arap1, Itgal, Haus2, Lmbrd1, Tmem14c, Trub1, Tmem62, Cys1,
Sesn1, Ube2b, Rps6, Nek9, Prdm5, Zfp646, Rnf103, Pdss1, Stk16, Sub1, Ift38, Vps35, Zscan25, Micos13, Zfp771, Zfp948, Cdk19, Uba52, Stag1, Mtmr14, Dsp, Cant1, Slc4a1ap, Pdhb, Acp6,
Ccdc77, Vps28, Xpo6, E4f1, Zfp36, Mark2, Commd10, Prkdc, Pafah2, Mcm10, Spaca6, Man2c1, Fkbp7, Epn1, Mrps11, Aqp9, Prkd2, Enkd1, Tmtc4, Aass, Pigw, Ogfod1, Neurl2, Dhx30, Dkk4,
Ankrd42, Palb2, Prss46, Flii, G6pdx, Arhgap10, Gpatch2, Ncbp2, Nr2f6, Pak4, Tmem71, C1ra, Acot7, H2ac23, Alg8, Rabac1, Gon7, Olfm3, Fra10ac1, Atp6v0d1, Ankrd46, Adprm, Taf12, Lima1, Cenpl,
Als2, Adck1, Lancl1, Vps26b, Zfp62, Adh4, Yipf6, Mov10, H2bc22, Baiap2, Eeig2, Traj27, Ctcf, Ttll5, Vps36, Rplp1, Pxk, Edem3, Tcerg1, Rabl6, Rps6kb2, Cfdp1, Cmtm8, Itih1, Eif3f,
Angptl8, Pou2af1, Rasal3, Rbm42, Hmgcs2, Mrpl16, Pgk1, Nufip2, Slc10a1, Notum, Mrpl17, Rogdi, Sec14l1, Pih1d2, Calm2, Ecsit, Narf, Mkrn2, Arrb1, Tut1, Taf1d, Ell3, Pwwp2b, Limd2, Trmt13,
Adcy10, P3h1, Spg11, Chac1, Uqcrh, Icos, Ppm1l, Iqgap2, 4930558K02Rik, Ccdc181, Ube2k, Zbtb10, Ugt2b1, Nek8, Maneal, Inpp5a, Gng10, Usp10, Pbld2, Mboat7, Ccnb1, Gpsm2, Frg2f1, Cpn1, Cenps,
Acbd4, Plk2, Cflar, Arhgap17, Taf8, Tsc22d2, Crebl2, Eef1akmt2, Tubgcp6, Gm5444, Ndufc1, Ndufb2, Gm6034, Haus7, Rps6kc1, Rpl17, Hnrnpll, Fam216a, Ncbp2as2, Mpc2, Fbxo24, Entpd5, Eif2ak3, Adam12, Pno1,
Anapc11, Rptor, Dhx35, Kbtbd11, Uap1, Wdr5, Ighmbp2, Phkb, Rbm38, Med16, Zranb2, Ddx18, Sdr39u1, Angel2, Snx25, Dhx15, Nr5a2, Fnbp1, Exosc9, Phf11b, Cfap46, Clock, Gls, Eral1, Ppp2r5c,
Gpatch3, Bivm, Madd, Slc33a1, Sil1, Noc4l, Polr1b, Tdrd5, Yars2, Cox7c, Pla1a, Coa3, Ncaph2, Mars2, Fbxl12, Ddx56, Spata17, Edc4, Fanca, Fam193a, Irf5, Gm6658, Tymp, H4c1, Lrrc61,
Septin2, Hal, Imp4, Dgat2, Sf3a3, Clec2d, Natd1, Riok1, Acsm3, Lats1, H2ac25, Psmc3ip, Gga1, Tmem230, Ccdc97, Tnfsf14, Numb, Zfp689, Tmem234, Ubap2l, Grm8, Nup58, Pbk, Klc4, Fgf9,
Ptcd2, Tcea1, Cpm, Myo10, Hspa14, Ezh1, Ap3m2, Nfya, Mrps21, Gramd1c, Kansl1, Grtp1, Acap3, Zbtb24, Arrdc4, Dnaaf10, Dusp16, Adss2, Vtn, Slc25a38, Bad, Tef, Cenpe, Trmt2a, Prickle4,
Gm10382, Nop16, Taf10, Casp8ap2, Pi4kb, Flna, Mia2, Nck1, Angptl4, Lrrk1, Cdca3, Hif1an, Armc9, Il12rb1, St6gal1, Zfp446, Gm10447, Ahsg, Tomm34, Ces1e, Sulf2, Ets2, Wdr18, Eftud2, Recql5,
Pcdh12, Iyd, Dennd1b, Dennd4c, Brox, Extl3, Vps13c, Fis1, Lrr1, Pygo2, Ramacl, Slx4ip, Rce1, Larp1, Aldh7a1, Smg8, Rps29, Zbtb20, Ripk1, Zscan22, Tex15, Vps18, Gm11168, Cenpp, Prnp,
Kif2c, Dstyk, Exosc7, Dnajc14, Rapgef4, Cyp51, Selplg, Spout1, Aff4, Tsc22d1, Eef1d, Bmal1, Dynll1, Mtus1, Txk, Mkrn3, Nudt17, Adipor1, Zdhhc12, Eef2kmt, Ppid, Tfam, Farp1, Emd, Klhl36,
Niban2, Gzf1, Pzp2, Slc35e3, Abhd4, Afg1l, Dhx8, Cfap119, Izumo1, Slc26a1, Def6, Srsf5, Slc25a5, Map4k5, Ap2b1, Comtd1, Tbc1d15, Bpifc, Lrrc8c, Ccl4, Racgap1, Atp13a1, Dhx9, Fahd2a, Ddx52,
Tmem204, Cd5, Dpagt1, Ung, Rnf31, C8b, Mtarc1, H1f3, Bfar, Ubr4, Ccdc88a, Cops3, Aida, Ttc21a, Slc27a2, Mapkapk2, Galnt2, Cnot7, Wasf2, Cnpy4, Cyp2j6, Dctn4, Il2ra, Rrp8, Zbtb6,
Eid1, Cdc25a, Zfp663, Gpr183, Nqo2, Ppp1r15b, Bnip2, Rnpc3, Esyt1, Ino80d, Tufm, Stx11, Tardbp, Iah1, Surf1, Tia1, Dnajc16, Rnd1, Entrep3, Zfp300, Trim26, Gpx8, Mrpl55, Nucks1, Pkp2,
Dnajc19, Nampt, Haus6, Acsl3, Ptprs, Nudt13, Cln8, Abcb8, Ap1g1, Zfp119b, Tor4a, Hacl1, Rsad2, Cyp2d9, Zc3h13, Ubqln1, Ganab, Tmem218, Gm7008, Ppp1r9b, Cpb2, Dbt, Zfp933, Iscu, Fkbp4,
Clcn3, Zfp512b, Tma7, Cnot4, Ppm1g, Commd1, Trappc1, Wdr62, Hspa9, Cnot1, Kifc5b, Dnpep, Rab3a, Snx5, Ccnl2, Zfp696, Tmem171, Sema6b, Rxylt1, Zfp729a, Zkscan14, Adh1, Tmem9, Dtymk, Vapa,
Nedd1, Me2, Psmd8, Wif1, Naa16, Anapc10, Tmem131l, Eif3j1, Prdx1, Rfx5, Ndufaf5, Dnajc27, Armc8, Pet100, Vps9d1, Parp11, Kcnh1, 5730522E02Rik, Hnrnph2, Klhdc8b, Gpld1, Lsm14a, Eny2, Il12rb2, Fam20a,
Exosc4, Tmem123, Cfap300, Adamts6, 8030441M13Rik, Glipr2, Ubxn1, Ssr4, Slx1b, Ppard, Pcgf6, Pfas, Ppp2r5b, Spast, Nsa2, Tomm22, Map2k3, Smpd4, Gm43720, Prps1, Isy1, Tyw3, Ly75, Higd2a, Ccnjl,
Mrto4, Prickle1, Lax1, Ankrd40, Ndufa13, Gucd1, Foxj3, Trabd, Ulk2, Snrnp35, Rhbdf2, Slc2a2, Trnt1, Icmt, Nelfe, Tmed2, Dpp3, Idi1, Cbln3, Tmed1, Acot12, Fdx1, Scfd2, Srrt, Eef1b2,
Aldh1l1, Brca2, Itpr3, Letm2, Scaf4, Ctdsp2, Clns1a, Senp6, Ndufs7, Tmed10, Ppp1r2, Kpnb1, Haus5, Rassf5, Baz1a, Trgc1, Engase, Abca3, Washc1, Rictor, Pld3, Aldh6a1, Wdr55, Pgls, Slc35b4,
Card11, Rpf2, Foxj1, Mier3, Eif4g1, Man1a2, Zfp800, Hoxb5, Cebpzos, Wdr31, Fbxo45, Hspe1, Map3k21, Kcmf1, Lrrc24, Mib2, Gm42791, Ranbp10, Scd2, Mrpl24, Hic1, Polr3d, Coro1a, Agxt2, H3c1,
Pard6a, Timm23, Fdxacb1, Ascc3, Zc2hc1c, Gm42688, Lrif1, Psen1, Arhgap25, Tg, Rtf1, Chd1, Rabgef1, Irf8, Aig1, Ccdc28b, Ptcd1, Rpl27, Nubpl, Plxna2, Rspry1, Zmat3, Tmem177, Zfp414, Slc29a1,
Nckipsd, Nsun2, Map4k1, Cwc25, Zfp426, Rps6ka1, Rab20, Pacs1, Rnf26, Cct7, Cog5, Slc29a2, Gm5464, Spdye4b, Jade2, Phf11a, Eif5a, Bag3, Zbtb25, Mnmip1, Serpina3n, Ptdss1, B3gat3, Rragc, Pdzrn3,
Dcaf10, Rsph1, Il2rb, Sdf2l1, Ncbp3, Rcbtb2, Ktn1, Drosha, Dnajb4, Ndufb6, Dennd6b, Pnkp, Sec22a, Mug1, C9, Pafah1b1, Traip, Fem1a, Itsn2, Stat5b, Exosc10, Hmgb1, Iffo1, Cars1, Ppp1r13l,
Vps4a, Pdk4, Mysm1, Tcaim, Il4ra, Gnas, Rab5a, Tsfm, Anks1, Psma1, Dsc2, Qng1, Trappc3l, Dnajc6, Yes1, Faf2, Esco2, Cript, Fbxo36, Acy1, Parg, Mme, Etnk1, Mis18bp1, Casp3,
Gm38303, Dnaja3, Tmem266, St6galnac2, Trmt112, Unc5b, Cep135, Cyp2a22, Gtf2h4, Gipc1, Upp1, Rchy1, Tacc3, Ash2l, Map3k2, Romo1, Slc26a6, Slc44a1, Pkig, Trpv2, Ldhd, Klrk1, Tfdp1, Brpf1, Mrps9,
Palm, Cbl, Arid4a, Pip4p1, Uqcc4, Sertad2, Rnf123, Zcwpw1, Commd9, Map3k5, Nek3, Cox14, Slc17a5, Mrpl40, Peak1, Nudt3, Cfap210, Nf2, Klhl9, Szrd1, Dhrs3, Phrf1, Zfp788, Wdfy2, Zc3hav1,
Abl2, Thap12, Zfp712, Prkn, Ddx51, Hdlbp, Tti2, Sec16b, Acer3, Snx12, Pik3c3, Opn3, Xdh, Il7r, Stk17b, Uqcrfs1, Zmynd12, Ifit1bl2, Slc2a9, Tmem38a, Ints14, Itga4, Gsr, Cspp1, Ube2v2,
H3c2, Asnsd1, Them4, Ppa2, Rps23, Pm20d1, Cst3, Asph, Ttc34, Fam133b, Cyp2c70, Ttc7, Derl2, Dcaf6, Nudt18, C2cd5, Rdx, Zranb3, Nudt22, Uckl1, Camk4, Ppm1k, Nol11, Snx29, Zfp275,
Adrm1, Mrtfa, Rubcn, Nsd3, Lcor, Slc9d1, G430095P16Rik, Nf1, Tyw5, Pprc1, St3gal4, Idh3g, Rpn2, Phlpp1, Sox13, Evi2b, Emc4, Wdr11, Mmachc, Vps52, Rnasel, Por, Abi1, Etfb, Paqr7,
Ctnna1, Huwe1, Sh3bp5, Ddx39a, Cisd3, Hacd3, Prkab1, Actr6, Bicd2, Sp4, Aggf1, Ppp1r9a, Tmem120b, Naa50, Zfp692, Emc7, Perp, Clec1b, Tmem140, Nlrp1b, Hyal2, Dnajc1, Atf6b, 3110001I22Rik, Nolc1,
Ddx43, Zfp169, Nelfa, Gmfb, Akap9, A1cf, Zfp408, Mcu, Tmem216, Prr14, Gna13, Ccne1, Pask, Ndufb3, Bloc1s4, Bloc1s6, Svip, Nyap1, Rpl35a, Ift25, Vrk2, Zfp653, Arhgap12, Eri2, Atat1,
Hspbap1, Srgap2, Ppcdc, Thap4, Prdx2, Cep72, Ylpm1, Kifc3, Slc51b, Msl3l2, Slc12a6, Aph1b, Cfhr2, Rp2, Patz1, Pmpca, Myo19, Aurka, Snrpc, Smyd2, Mtif3
